Organism: Homo sapiens
Source: Harmonizome dataset GO Biological Process Annotations 2015
Set type: biological process

Genes (44):
RP2 ATP5PB ALDOA ATP5ME SLC25A13 NME1 PRKAG2 ATP6V0A2 ATP5F1E MT-ATP6 MT-ATP8 SURF1 TGFB1 ATP5F1B ATP5F1A ATP5F1C NME5 NME8 ATP5MG ATP5MC2 TCIRG1 ATP5MC3 LDHC ATP5MGL AK9
NME4 ATP5PO NIPSNAP2 PKLR ATP5PF CHCHD10 ATP5MF NME6 NME7 STOML2 DMAC2L ATP6V0A4 ATP5PD NME9 VPS9D1 NME3 ATP6V0A1 ATP5F1D ATP5MC1

Gene list: purine ribonucleoside triphosphate biosynthetic process
The chemical reactions and pathways resulting in the formation of purine ribonucleoside triphosphate, a compound consisting of a purine base linked to a ribose sugar esterified with triphosphate on the sugar. (Gene Ontology, GO_0009206)
Link: http://amigo.geneontology.org/amigo/term/GO:0009206
